Organism: Homo sapiens
Source: Probes & Drugs

Targets (12):
- ALDH1A1 (aldehyde dehydrogenase 1 family member A1): biochemical pActivity 4.65
- CASP6 (caspase 6): biochemical pActivity 4.56
- HTR1E (5-hydroxytryptamine receptor 1E): biochemical pActivity 7.05
- HTR1F (5-hydroxytryptamine receptor 1F): biochemical pActivity 7.51
- HTR2A (5-hydroxytryptamine receptor 2A): biochemical pActivity 9.46
- HTR2B (5-hydroxytryptamine receptor 2B): biochemical pActivity 9.31
- HTR2C (5-hydroxytryptamine receptor 2C): biochemical pActivity 8.34
- HTR7 (5-hydroxytryptamine receptor 7): biochemical pActivity 7.62
- KDM4E (lysine demethylase 4E): biochemical pActivity 5.05
- KMT2A (lysine methyltransferase 2A): biochemical pActivity 4.6
- LMNA (lamin A/C): biochemical pActivity 5.2
- MEN1 (menin 1): biochemical pActivity 4.6

Compound: methylergonovine
